# carbohydrate derivative biosynthetic process

Organism: Saccharomyces cerevisiae S288C
Source: Gene Ontology annotations
Aspect: biological process
Evidence codes: IEA electronic annotation

The chemical reactions and pathways resulting in the formation of carbohydrate derivative.

Genes annotated directly (3):
- OCH1 (initiation-specific alpha-1,6-mannosyltransferase): involved in, IEA
- URA2 (bifunctional carbamoylphosphate synthetase/aspartate transcarbamylase): involved in, IEA
- ADO1 (adenosine kinase): involved in, IEA

Further genes annotated to more specific terms (217):
GWT1, ADE6, ADE4, DUT1, GUP2, MCD4, MCO10, IMD2, KTR5, CRZ1, GNT1, ADE2, TYW1, KTR3, GPI2, FCY1, MNN1, APT1, URA10, DCD1, MNN11, SEC53, HPT1, PCM1, SPT14,
OST5, ALG11, URA3, ADE57, PRS3, PMI40, BMH2, NCA3, OST3, ALG7, YEA4, ATP14, PER1, PMT1, PRS5, MNN2, CSH1, PMT4, ATP17, GPI1, ATP3, KTR7, OST2, NGK1, BCH1,
GUA1, GAB1, ATP2, PMT6, RNR2, GFA1, CDC21, BFR1, TIM11, BCH2, CDD1, MNT4, GPI12, CAX4, GPI19, ROT1, DAS2, SNZ2, MNN14, VAN1, YUR1, KTR6, ADE16, TYW3, SKT5,
GAA1, ATP7, OST6, TRM12, ATP5, GNA1, ADK1, URA5, GPI17, RNR1, GPI18, ALG2, GPI13, MNN4, PMT5, TPI1, ATP6, STD1, TED1, IMD3, RNR3, ATP8, CWH41, VMA9, GUK1,
KTR4, ATP1, ATP18, IMD4, EOS1, URA7, ALG12, ALG5, ATP19, ATP15, RER2, SUR1, KTR1, APT2, VPS74, ANP1, ATP20, SHC1, RNR4, MNN5, KRE5, GPI11, WBP1, BUD7, ALG6,
FUR1, ROT2, MNN10, SWP1, ADE17, URA1, MNT2, GPI15, CHS7, ALG13, URA6, URK1, DPM2, RFT1, OST1, GDA1, ADE8, BMH1, URA8, ATP4, AMD1, ALG8, RAD53, DPM1, OST4,
MNN9, ADE1, XPT1, SRT1, CDC1, GPI8, ISN1, PRS2, YND1, GLC7, SHB17, PRS1, PPM2, ADE13, GON7, YNK1, PMT7, YEH2, CYR1, PBN1, YMR085W, KTR2, DIE2, ALG1, STT3,
CWH43, NUS1, CDC8, ALG14, GUT1, GPI14, BNI4, ALG9, PSA1, ATP16, QRI1, ADE12, YMR084W, MNT3, GPI10, URH1, ERD1, PMT3, CSG2, CHS1, SMP3, CHS6, HOC1, FMN1, CHS2,
DFG10, KRE2, LAS21, PGA1, PRS4, OLI1, GUP1, ERI1, PRM15, ADK2, URA4, ALG3, ARV1, GPI16, PMT2, GTB1, CHS3

Identifier: GO:1901137
Synonyms: carbohydrate derivative anabolism; carbohydrate derivative biosynthesis; carbohydrate derivative formation; carbohydrate derivative synthesis
Parent terms: is a biosynthetic process; is a carbohydrate derivative metabolic process
Child terms with annotated genes: aminoglycan biosynthetic process (19); dolichol-linked oligosaccharide biosynthetic process (17); glycoprotein biosynthetic process (78); nucleotide-sugar biosynthetic process (10); glycolipid biosynthetic process (36); glyceraldehyde-3-phosphate biosynthetic process (1); glycerol-3-phosphate biosynthetic process (1); amino sugar biosynthetic process (23); deoxyribose phosphate biosynthetic process (5); ribose phosphate biosynthetic process (71); glycosyl compound biosynthetic process (19)
